# DBP (D-box binding PAR bZIP transcription factor)

Organism: Homo sapiens
Source: ChEA3 tissue library, heart
Content: genes co-expressed with the factor in samples of this tissue

Co-expressed genes (300):
GBP1P1, CSKMT, HMGN1P14, CTD-2554C21.1, PPM1N, ABCB5, RFESD, CTC-454I21.3, SLC9B1, SEMA4A, RBMX, PMS2P7, RP11-478C6.1, UST, ADRB2, EIF4A2, RP11-701H24.9, PUS1, NEK8, MTND5P12, RANBP1, C12orf57, MRPL55, DNAJB5P1, H2BC6,
SCUBE2, AD000671.6, AC104389.1, UBAP2, SNHG33, ZNF324B, ARIH2OS, TAF1L, CTD-2006C1.13, SETP5, RP11-43P5.1, LNP1, CYB5D2, SEPTIN1, SDR42E2, SEPTIN7P9, SCRT1, IL32, PMS2P2, RP11-358L22.2, SMIM11B, CLDND2, H2BC15, AC004980.7, ZNF628,
AC004386.4, RP11-628J14.1, PCNX2, RP11-475E11.9, RP11-618P17.4, CDKL1, WBP1, MAGED4, RETN, B9D1, NOP58, RP11-154D6.2, ANKRD34A, ZSCAN23, RP11-578F21.6, IHO1, RPL7AP64, RNF43, MRPL37P1, RP11-540D14.8, CHST5, RP11-354K4.1, CMB9-22P13.1, UBTFL11, H2BC8,
ETV2, H4C15, TNFSF13B, MTHFD2P1, TNFSF9, AHSP, C19orf48P, HES1, H3C10, AGTR2, TUBA5P, BLTP3A, MISP, SNHG32, C2CD4B, P2RY13, TRO, SUMO2P17, TMEM45B, LEKR1, CATIP, DKC1, RP11-93O17.2, RPS2P45, HIGD2B,
PXT1, GDF9, SLC60A2P1, DDX39B, GPR35, CTD-2192J16.24, CHUK, PABIR3, CCT6B, GPR85, ZNF547, RPL7P9, H4C16, ST20-MTHFS, LPXN, IP6K2, PMS2P1, NAP1L5, CCNB3, GPR21, IGKV3D-15, KLHL35, CCAR1, EIF1AX, CHST8,
CCDC142, ZBED8, PROCA1, SLC16A14, CDNF, C19orf81, HELZ2, SLU7, CD69, RHOXF2B, LINC03042, WDR74, CCDC134, AC074367.1, IL23A, ZNF586, C17orf67, ABCF3, METTL14, CEP83, ACTL10, RBM14-RBM4, TTC33, MS4A10, H3C6,
AC003682.17, ZGPAT, CCDC90B, DUSP15, EMX2, MRPS28, UBTFL9, CTD-3105H18.16, SLC35G6, H2BP2, DNAI7, RPL14P1, SI, RP11-114H7.1, ARHGEF40, H2AC25, C2, ZNRD2, HNRNPA1P12, EPB42, KRT20, TOR2A, CTD-2370N5.3, CDPF1, SFXN5,
RP11-211G3.2, CTC-325H20.7, SLC23A1, ZNF599, ZC2HC1C, NDUFS7, COX7C, PTPRR, PSG2, ING1, BOLA1, H2BC12L, RAD51AP2, C10orf62, H4C11, RP11-79P5.10, H2AC17, H3C8, PTGES3L-AARSD1, DNAJB12, CNR2, TTC39C, H4C9, RP11-460G11.2, MFSD8,
PMS2CL, QRICH1, TRMT10A, MALRD1, CD3G, HSD17B7P2, RP5-1049N15.2, U91328.2, IL5RA, PIGR, TMEM253, ELL2P1, C18orf32, CCNK, FDXACB1, DNAJC17, H2BC7, NUDT13, H2BC21, SHF, SUGP1, BIN3, MINDY4, PEX39, FAM110B,
SFT2D3, COG8, LIMS4, GUCA2A, CEACAM7, GRAMD4P3, SLC26A3, MUC17, MTND2P5, ALPI, REXO1L12P, POP4, MUC2, RASD1, FAM221B, TMIGD1, PLAG1, TRIM40, HSD17B7, AC003002.6, RABGGTB, RP11-468E2.6, GAPDHP69, C11orf91, RP5-1092L12.2,
RP11-196G11.1, NDUFA2, CEACAM5, RP11-51L5.7, DNM1P28, CA15P2, KRT10-AS1, DNAAF3, AL022578.1, RP4-613B23.5, CLCA1, DAAM1, HES5, RP11-108F13.2, RP11-497H16.8, AC006033.22, RP13-395E19.4, CICP19, AL358852.1, ATRAID, TAFA2, PPP1R3E, TIMM9P3, PDCD7, HNRNPA1P73,
ISCA2P1, CTD-2544L4.1, CCNJP1, TP53TG5, RP11-407P2.1, PGAM1P3, OR52W1, RPL26P30, SDHCP1, UBE2MP1, DBF4P1, AC004158.1, ZNF830, RP11-729L2.2, GMCL1P2, RP11-751K21.1, NAP1L1P2, RP11-277P12.6, UBTFL3, RP4-569D19.5, ALOX12P1, HTATSF1P1, ZFAND1, KB-67B5.12, GPS2P2
